Organism: Danio rerio
Source: Gene Ontology annotations
Aspect: biological process
Evidence codes: IEA electronic annotation; IMP mutant phenotype

Genes annotated directly (4):
- sulf2a (sulfatase 2a): involved in, IEA
- gfpt1 (glutamine--fructose-6-phosphate transaminase 1): acts upstream of or within, IMP PMID:17542649
- sulf2b (sulfatase 2b): involved in, IEA
- gnptab (N-acetylglucosamine-1-phosphate transferase subunits alpha and beta): acts upstream of or within, IMP PMID:19834066

Further genes annotated to more specific terms (1):
- tsku (tsukushi small leucine rich proteoglycan homolog (Xenopus laevis))

GO term: chondrocyte development
The process whose specific outcome is the progression of a chondrocyte over time, from its commitment to its mature state. Chondrocyte development does not include the steps involved in committing a chondroblast to a chondrocyte fate.
Identifier: GO:0002063
Parent terms: is a cell development; part of chondrocyte differentiation
Child terms with annotated genes: chondrocyte development involved in endochondral bone morphogenesis (1)
